BRD4 (bromodomain containing 4) (part 15 of 18)
Homo sapiens, GTRD 20.06

Method: at least one ChIP-seq meta-cluster of the factor in the promoter, -1000 to +100 bp from the transcription start site

Bound genes, continued:
CD101-AS1, CYP11B1, IGLV2-28, SLC26A7, DOK6, CLUHP5, AC134312.1, ENSG00000223897, AC095057.3, SEC24AP1, AC006482.1, ENSG00000242687, ENSG00000254013, TTF2, ENSG00000272980, ENSG00000250174, TMEM132C, AC079414.3, BANF2, HSPB2-C11orf52, TMEM9B, ATP11B, KRT18P1, MFSD1, SFT2D2,
ENSG00000229716, ENSG00000226510, TMEM196, LINC02607, PPEF2, AC018558.2, FRMD3, DDX10, ENSG00000223475, ENSG00000272661, TGM3, PLEKHG3, MIR199A2, DAZL, SNORD83B, AC145207.7, NOL4L-AS1, RPL15P13, LOC105372969, CSAG4, RN7SL415P, AC108136.1, HOXC12, MEGF9, POLR3D,
RNU6-1256P, ENSG00000239793, ENSG00000227710, IGHD6-13, H3P42, ENSG00000229918, ENSG00000225521, ENSG00000199927, RPS6P12, ENSG00000260549, ZNF821, ENSG00000280093, PDE4B, TANGO6, AC090696.1, ENSG00000231454, JAZF1, AP005899.1, CTNNBL1, XAGE3, ZNF550, RN7SL330P, AC005070.3, MIR105-1, EVA1A,
MED19, TMEM255B, AC013437.1, ENTPD1, C12orf75, UQCRBP3, BCL2L1-AS1, AC022537.1, ENSG00000261645, SIGLEC16, RXRG, SCN8A, ENSG00000271578, ENSG00000182230, ENSG00000227497, IGHV3-13, AC006037.1, B3GAT2, ENSG00000279979, ENSG00000231750, AL137026.1, PITPNM2-AS1, AL139099.2, SIGLEC10, RAB8A,
UQCR10, RNU6-1152P, TMEM184B-AS1, LINC00609, IGHVII-60-1, NDUFB4P6, AC109347.2, ECHS1, ENSG00000225302, PRSS3P3, NAF1, C3orf70, ENSG00000230409, ENSG00000267383, SCUBE3, ACTL11P, CEMP1, LRRC45, ENSG00000254197, TMCO4, THRAP3P3, USP19, ENSG00000261147, ZSCAN22, LINC00523,
SULT2B1, ZNF679, AL133255.1, AC008667.4, COL8A2, VEPH1, MYH2, AKAP9, AANAT, KCNIP1, ENSG00000241162, PLCE1-AS2, AP001065.2, MIR137HG, ENSG00000240121, PLAAT4, AC011495.3, RPL19P15, CYP4F33P, ALPK2-AS1, AL139142.1, AP003049.2, ENSG00000279790, ZNF529-AS1, MTRF1L,
ENSG00000232498, RPS3AP20, ADH1B, PKD2L1, ENSG00000260239, MIR6715A, CHIC1, AC018521.4, ENSG00000283460, KCTD10, RN7SL340P, AC022034.4, AC091588.1, PMP22, TLR3, TAX1BP1-AS1, METTL24, PPP1R3B, MIR601, LOC124900241, VPS50, GAS2L2, ENSG00000280320, ENSG00000280416, RPSAP59,
ENSG00000258425, ARHGEF5, FAM86LP, ENSG00000271220, ENSG00000271013, PCDH7, ENSG00000213438, DSTYK, ENSG00000280017, AC093281.2, CERS6, ENSG00000176007, AC051618.1, ENSG00000279140, GULP1, CYP4A43P, AL357054.4, ENSG00000233711, CNTNAP3, ENSG00000278992, ENSG00000261178, AP2A1, ZNF625, ENSG00000281602, VPS35L,
CD1B, TRPT1, ENSG00000221930, AP000146.1, ENSG00000248785, AP007216.1, B3GAT1, LINC02154, RN7SL749P, BNIP3P18, ENSG00000224836, CDK2AP2, ENSG00000280255, TNFRSF8, SLC2A9, SLC35F2, SLC26A4, HCG9, AP000893.2, FBLIM1, ARF1, CCBE1, ENSG00000260658, OSM, ENSG00000181101,
ENSG00000280408, MIMS2, LINGO1, ENSG00000236890, RPL37AP3, AL161668.1, VDAC1, SNORA36C, ENSG00000274760, ENSG00000279123, DPY19L2P4, ENSG00000231251, GUCY1A2, L1TD1, AL357874.2, ENSG00000280412, ENSG00000279254, PFKFB1, PGRMC1, RPL11P4, MIR6720, ENSG00000279407, POLR2LP1, RPL7P11, ENSG00000269181,
TRNAU1AP, RNU6-1062P, LINC02112, ROBO2, RNU6-1143P, RNU5F-2P, SLC22A7, LOC105370670, ZNF497, AC083806.2, MIR521-1, LOC100419783, ENSG00000271656, MRPL34, ENSG00000230551, RNASE11-AS1, ENSG00000272162, ENSG00000272789, ENSG00000227803, LOC105370645, RNU6-993P, RPL26P34, NCOA4, ENSG00000257512, AC023946.1,
AJ239328.1, MTFR1L, ENSG00000196605, IGLV3-16, AC011676.1, TUBAP14, LINC02665, RNU1-134P, ENSG00000240107, ENSG00000204188, ENSG00000279959, CHMP4C, ENSG00000251680, MARCHF5, ENSG00000277492, LINC02033, ENSG00000235656, DPH2, ENSG00000231568, ENSG00000225401, AL157944.1, OR2Q1P, TIMM23, ENSG00000263126, ENSG00000205266,
RPL12P12, MIR7849, WFIKKN1, CRB3P1, PRKCH-AS2, ENSG00000236500, PDLIM3, MIR6512, LINC00880, FASN, RN7SL808P, LOC105372068, ENSG00000111671, LOC105372424, TBC1D3P7, CHMP1A, MACC1-OT1, ENSG00000267022, LRMDA, FOLR1, AL139383.1, LINC00908, SNORD11, TECPR2, MAGIX,
ANXA6, PLD1, RNU6-1094P, RPS17P2, ACSBG2, MIR6752, AC013553.4, OR51K1P, AC104984.1, TRAT1, CRPPA, DNAJB3, AC012467.2, B4GALT6, PRKCZ-DT, MIR513A2, LRAT, ENSG00000226133, RPS15P9, OOEP-AS1, KIAA2012, MIPEP, ENSG00000257830, RPL21P95, ENSG00000223457,
ENSG00000240766, ZNF865, LOC105371856, CNTN1, OVOL1-AS1, AC007686.2, HSD17B12, ENSG00000105988, ENSG00000256790, SEC61A1, ENSG00000280023, ENSG00000215586, ENSG00000253218, AC048383.1, VAMP7, ADAM8, ITGA9-AS1, HMGB1P36, AP005242.3, RGMB, ZC3H12B, IGLV3-15, ENSG00000242507, RASSF6, FRMD1,
ENSG00000196933, RPL17P34, LINC00708, ENSG00000186854, FLT3LG, TMEM223, PTPRA, AC008659.1, MCOLN1, HECTD1, GPR63, EDC4, MRGPRX11P, AC118345.1, PDCL, PTH2R, AC020891.1, KIAA1958, ENSG00000258271, LOC102723690, H3P46, ACTL6A, APOM, AC073987.1, SNORA65,
LYPLAL1-DT, RN7SL435P, KCNIP2, USHBP1, ENSG00000213925, ENSG00000248471, LOC105375992, BCL11A, XPO4, SKAP1-AS2, NUF2, ENSG00000259010, SLC23A2, CLDN2, ASH1L-AS1, ENSG00000274716, SLC41A3-AS1, CCDC43, AC211476.2, RN7SKP123, ENSG00000273623, ZNF426-DT, SLC46A3, HERC4, AC027644.3,
AC090109.1, PGAM4, TRIM36, HSPA4L, AC022098.2, AC118553.1, GABRQ, ENSG00000249806, CD63, PADI2, JOSD2, P4HA1, AL034376.2, MIR3685, AC113361.1, SPRR2B, ENSG00000263370, ERFL, AC011410.1, ENSG00000228776, ENSG00000274647, LOC100533643, GPRIN2, AC012464.2, OR1I1,
CDRT8, OR7E28P, ENSG00000253422, DBR1, MIOX, PRORP, CORO2A, XNDC1N, PGPEP1L, AC103809.1, LOC117779438, AC013644.1, TGFB2, SEL1L2, APOL2, RNU6-103P, RNU6-822P, LINC01562, ENSG00000230037, AC109464.2, DNAJC25, SCARF2, AP003306.2, SYNGR1, ENSG00000227737,
LOC101927661, LINC02754, AC007383.3, LINC00929, AP3B2, NDUFS6, IGFBPL1, CNDP1, IGHV1-69, AMER1, LY6G6D, PPP1R35, PUM3, ENSG00000273015, CIMIP7, CAV1, SNX1, TMEM35B, MBD6, AC096947.1, CADPS2, ENSG00000225652, ENSG00000250195, SNORA63D, ENSG00000278778,
ENSG00000240790, BACE1, RPL21P109, AC138123.1, THSD4, AC018692.3, ENSG00000270477, ITPRIP, NAPG, ENSG00000283220, TENM4-AS1, LIX1L, ENSG00000270301, EPHX3, CLEC4OP, AFAP1L1, EEA1, MRPS25, TRCG1P, BAMBI, SUGT1-DT, LOC105372173, CTSZ, LINC01591, ENSG00000261776,
TRAV8-6, LOC728587, SLC25A1P5, AC106712.1, FLG-AS1, OTULINL, MSLNL, HDAC1, RPL18, FAM117B, LOC101929269, DAZAP1, SSBP4, FLNC-AS1, GGT6, CMC2, ENSG00000224220, LINC02817, TBL2, LINC02053, AC006116.5, LINC02044, ENSG00000250574, ZBTB20-AS4, ENSG00000243304,
ESRRG, ZBTB34, ENSG00000259023, RPL21P34, SLC30A10, LINC01711, ENSG00000231770, ZNF354A, MEX3D, CCN2, MIR4786, WSB2, AC006450.1, STXBP3, RRP1B, ZNF234, EIF3B, ENSG00000213574, PEG10, ENSG00000280561, ENSG00000238224, CELF4, ENSG00000234618, FLACC1, TTC38,
ETS1, NOL4, EFNA4-EFNA3, FLYWCH1, ENSG00000254223, AC091489.1, ENSG00000213587, HMGA2-AS1, DNALI1, ANK2-AS1, AC016027.2, MYOD1, SLC9A1, PPP4R4, IGLV1-41, CANT1, USP11, RN7SL809P, RNU7-25P, MIR642A, AL353747.2, MIR3202-2, AC053503.4, BCLAF3, ENSG00000263963,
H3-3B, ENSG00000225422, RGS9, CCNYL6, ENSG00000244283, PRIMA1, AC254629.1, RN7SL481P, ENSG00000204003, ENSG00000233437, DGAT2-DT, RPS23P8, AC007496.2, CCDC39-AS1, ENSG00000229599, SLC25A39, ARL4C, PEF1, SLC22A10, TAF1B, SPATA7, ENSG00000267751, CKLF, ENSG00000273217, CFLAR-AS1,
ADAMTS1, EPPK1, KANK1, MIR4760, EPHA5, AL591222.1, ENSG00000186448, AIP, ZNF254, VPS26C, AC108752.1, QTRT2, THAP7-AS1, TAMALIN, ENSG00000229083, DNAI4, ENSG00000280377, RDX, RNU6-570P, DPY19L2P3, ENSG00000279993, ENSG00000248652, RMND5A, ENSG00000231294, ENSG00000279256,
SLC30A7, RNU6-704P, AC006116.9, MPP1, ENSG00000262408, RNU7-141P, NCOR2, MTCO1P57, MPZL2, SEPHS1, ENSG00000261226, PRB4, ENSG00000283403, LINGO1-AS3, ENSG00000276210, ENSG00000280440, TMEM132B, IGSF11-AS1, AL135818.2, ECEL1P2, ABRAXAS2, ENSG00000269354, MIR381, LCMT1, CRYGS,
LOC112267969, EIF4ENIF1, AC007673.1, RNU6-106P, RN7SL583P, IGHJ1P, MTBP, LOC124903031, ENSG00000253930, AL035250.1, SNORA38B, ENSG00000269546, ALKBH1, COPG1, ENSG00000266364, RPL7AP21, PAPOLA, ENSG00000228665, FSBP, ENSG00000243507, RNU6-863P, RPS17P12, SEMA3C, GRIP1, TNF,
ENSG00000235493, TSPAN31, COXFA4, AC068987.1, ENSG00000276664, AC091891.1, MIP, ENSG00000225670, CARF, ENSG00000238021, LINC02971, MICOS13, AL390066.1, ENSG00000243694, ENSG00000275939, ENSG00000215198, PARP10, AC073641.1, CCDC137P2, CASC9, MSL3, PPP2R1B, HSPE1, RPL18P11, AC012506.2,
MAML3, ENSG00000228909, ENSG00000224570, AL590302.1, LINC02873, ENSG00000257097, ENSG00000279590, ENSG00000259570, FHAD1, ENSG00000259300, TRAF7, CEP170, RPP38, ENSG00000280415, LRRC25, SNORA66, GJD2-DT, ENSG00000255819, ENSG00000228801, MAP3K4, RPL14, TMEM119, TRIL, ENSG00000279813, PROSER2-AS1,
ENSG00000270986, SPIRE2, CLCN2, PRR14L, ENSG00000224662, MIR664A, C1orf116, CAMK2A, HOTAIRM1, CEP89, HMGB1P43, AL162595.2, AL133499.1, ENSG00000224467, RN7SL174P, MAP3K19, ENSG00000237980, ETHE1, CAB39, ZNF224, ZDHHC19, PLAUR, MIR569, RIOX1, ZNF181,
MIR5698, ARHGAP27P1-BPTFP1-KPNA2P3, ENSG00000253702, ATP8A2P2, PPP1R18, RN7SL346P, PPIL4, ENSG00000228460, LOC100420096, AC074135.1, ENSG00000282852, AL359382.1, PLD4, AC087239.1, TRIM60P19, TCEA1, PDK1, AC024909.1, PTRH2, HPS3, AC007278.2, RN7SL170P, CAPN8, PMS2P7, MORN3,
AC093766.1, ZP3P1, USP34, C14orf132, LINC02915, LINC01481, XKRX, TLR10, ENSG00000259734, PPP1R10, CACNA2D3-AS1, CACNG7, ENSG00000260405, EXOSC2, ENSG00000226247, ENSG00000271332, TMPO, AC012317.1, SNORD12, PJVK, AC091736.1, TTI1, AC087235.2, CSHL1, ENSG00000232342,
RN7SKP145, PANK1, KDM7A-DT, ENSG00000251844, COL5A1, LINC01504, CDKN1C, F3, ENSG00000240875, MTURN, ENSG00000223946, ENSG00000244039, TEX14BP, DBN1, CIRSR, ENSG00000274817, ENSG00000230021, ENSG00000183148, RASSF3-AS1, GPR132, ENSG00000258104, UBXN10-AS1, C20orf203, ENSG00000230731, AKAP7,
FGFRL1, ENSG00000259393, RPL23AP97, CRTC3-AS1, RPS20P9, ENSG00000271047, ENSG00000236012, FGF17, RGR, ENSG00000236714, FTLP8, IGLV10-54, VASH2, ENSG00000237273, IFITM10, SLC12A2-DT, NPAS4, ENSG00000238254, ENSG00000276718, AL513323.1, LPAL2, AC008655.1, AC108051.1, LINC02875, ATP2B2,
LINC02016, MEGF6, PANK3P1, AL159972.1, MRPL30, SNORD98, ENSG00000203307, NPTX2, AL133410.2, PSMB7, PAX7, RN7SL705P, SLC25A31, ENSG00000279330, AC069213.1, AP002807.1, SNORD35A, NUP62CL, AC123595.2, AC018731.1, ZNF445, NPEPPS, GRAMD1B, RNASE4, LINC02090,
AC018866.1, ENSG00000257094, RNU6-719P, TRBV25-1, STXBP1, UGT1A5, SYNDIG1L, COX11, SAR1A, AC068025.1, MIOS, AC027451.1, LOC124900235, ENSG00000204011, ENSG00000279332, PODNL1, TRIM63, VN1R34P, LOC400748, LPA, NDEL1, FOXD1, LINC03066, ENSG00000130703, SRP72P1,
AC012508.2, ENSG00000103200, LATS1, STUB1-DT, RNA5SP390, KANK4, ENSG00000259308, C10orf120, HEPACAM2, TRAV13-1, IGHD2-2, LOC124902101, ENSG00000220541, LINC01969, RHEBP3, LY6E, WRAP53, NOVA1-DT, BRINP3, MIR4678, GTSE1-DT, RPL7AP77, PEX1, CEACAM16-AS1, AL450313.1,
MIR4330, TP73-AS2, TAF1A-AS1, ENSG00000279791, ENSG00000279576, LYLDT1, LOC124903372, RNA5SP158, LOC100133225, DBT, NPY, ENSG00000148362, CCNB3, RPL22P2, EEF1A1P25, GRTP1-AS1, ENSG00000235988, ENSG00000278964, TRBV10-2, AC006566.1, ENSG00000218180, DNAJC6, AP004550.1, PHTF1, C3orf36,
ENSG00000276057, MIR6511A3, AC010326.3, DOCK11P1, ENSG00000223118, ASB4, RNU5E-3P, TMEM51-AS1, RNU6-929P, NPIPB14P, ENSG00000228477, TPD52L3, AL513314.1, ENSG00000278773, ENSG00000279444, AF186192.3, GXYLT1P5, AC084116.1, CIBAR1, TRBV29-1, HMGCR, RXRB, CACNG8, SMCO4, SLC31A1,
DSG2, RAPGEF1, DUTP4, AUTS2, ENSG00000243877, AC124312.4, KBTBD2, MIR558, LINC02008, ENSG00000246596, ENSG00000273674, CCDC70, COPRS, EMSY, AC129507.3, SDR42E1, KLHL42, ENSG00000279884, NKX6-1, FEM1B, SKIC3, ENSG00000229703, TMEM144, MIR2052HG, GABARAP,
ENSG00000180610, RRAD, DCSTAMP, AL157888.1, SPMIP3P1, ENSG00000237494, ENSG00000253455, LAIR2, AC253536.6, CSGALNACT1, KAT5, AC107021.1, RPL23P2, SFRP2, RNA5SP410, RAPGEF5, UBE2J1, ENSG00000213450, FOXD3-AS1, RN7SL72P, RPL29P35, PARP6, DMRTA2, ENSG00000256615, AC104411.1,
RCL1, TXNDC12, RNA5SP193, GPR152, ENSG00000243027, ENSG00000254799, KIAA1328, GLRX2, GJB1, NFATC3, ENSG00000203435, AC106873.1, LYPLA2, MYC, ENSG00000236695, ABHD16B, PITHD1, TMEM86A, TSR2, CLIC6, CYTH2, ENSG00000176243, ZBTB8B, ENSG00000281937, LINC00861,
ENSG00000250256, C5orf47, CMTM7, AC007556.1, RN7SL502P, AL137078.1, AC006055.1, SNRPGP12, AC013286.1, ENSG00000183688, ENSG00000279676, UBE2K, ENSG00000205433, SLC25A21, GNB1, LBX2, RNU6-728P, ENSG00000234107, MIR4256, MIR4521, ENSG00000214883, ENSG00000279504, EML4-AS1, NOTCH3, BFAR,
MIR181A2HG, CLIC4, ENSG00000268049, SNORA60, RNA5SP404, ENSG00000260685, HSFY3P, SNORD105, ZNF664, ENSG00000270859, MTFMT, RNU6-410P, LAGE3, RBM15-AS1, AC079336.1, FTH1P29, ENSG00000266865, ENSG00000283253, NCAM1, NAA25, KRTAP1-1, ENSG00000255358, AC093249.2, LOC124900237, POLE3,
ZNF735, RPL23AP5, PXYLP1, HMGB1P49, SMAGP, ENSG00000235045, LINC01732, AC091826.2, ADAT2, RNU6-67P, ICE2, AL807752.3, LINC01906, ENSG00000267348, RN7SL47P, BUD31, LINC02846, AC011445.1, AC079209.2, EXOSC4, HMGB3P22, AP4S1, ZNF827, LOC100422398, ENSG00000226783,
AMDHD2, PLAC8, DNM1P33, ENSG00000276859, RNA5SP428, AL392083.1, ENSG00000257658, LOC105378933, KRT26, AC012676.1, SNORD38D, RPL34P16, EN2, AL157831.2, ISG20, IRS1, RNU6-361P, ATG2B, COA6, AIPL1, RPL21P72, C5orf22, AC026471.5, ENSG00000279019, CENPW,
ENSG00000229090, ENSG00000269151, SLC24A3-AS1, ANKRD44-AS1, RTP1, RNY4P6, RPL23AP89, PRUNE2, EMC1, MIR5702, ENSG00000108442, SLC35A4, ENSG00000262587, APOBEC3D, AC080162.1, AC005730.3, HAX1, ENSG00000237017, ARF4, KAT2B, RPL7AP57, ENSG00000228323, MPZL3, ENSG00000241879, LOC100420642,
ENSG00000280537, HYAL3, LOC105376805, LOC105378333, AC010280.3, AZGP1P2, AZU1P1, SLC71A3P, AL139287.1, ENSG00000277288, ENSG00000234332, PEX19, RPL18P13, ACTN4, ENSG00000118903, HTR5BP, RGS11, RNU2-35P, ENSG00000267717, NARF-AS2, AC092954.2, LINC00926, GLT8D2, KCNJ2-AS1, AC063977.6,
AL021707.7, PHF5A, PADI3, IQCE, VSTM5, C1orf232, AC007384.1, ZNF732, ENSG00000257343, ENSG00000230170, AGPAT4, ENSG00000260674, ENSG00000280089, RPL13P12, RNU1-19P, PI4KA, OR2H1, SEZ6, AC021534.1, LSM10, C3orf49, ENSG00000257078, MARK2P19, CRCT1, ENSG00000253261,
ENSG00000228078, C9orf50, KLHDC8A, ENSG00000182814, ENSG00000224366, LYPD2, KCNH4, PLPPR2, MIR182, AL359880.1, MIR103B1, ENSG00000279725, ENSG00000251363, ENSG00000274864, ENSG00000230287, MAGEC1, MARCKS, HSPE1P26, ENSG00000250359, TSHZ2, CALR3, UQCC5, ENSG00000214695, CDCA7, TRDV1,
RNU6-817P, NCAPG2, ENSG00000223866, MIR760, ENSG00000265946, SNORD4B, SGSM3, THAP9, ENSG00000233139, HMCN2, TTLL3, MROCKI, ENSG00000201458, LRP4-AS1, CCDC179, AL031289.1, LCORL, TRIM8, MIR599, LINC01970, MIR4287, AC107982.2, AJAP1, ENSG00000228799, CFAP61,
HERC2, CBX4, MIR580, APLP1, ENSG00000225249, RPS12P5, LINC02631, ENSG00000196114, ENSG00000223948, LINC00517, EMP3, CRB2, ARRDC1, LINC00922, ENSG00000217159, AC002368.1, AC093496.1, LOC124903852, LINC02624, SNX29P2, MIR4537, AL139241.1, ENSG00000271507, FGF4, CLPTM1LP1,
ARHGEF18, EPB41L4A-DT, LOC392440, AC009093.6, UBE2QL1, CNTNAP1, ENSG00000229281, AC092674.1, ALG2, RN7SL760P, ARHGEF10L, ENSG00000253319, LINC01825, ENSG00000222515, RNU6-1247P, ACSM4, RNU6-25P, LOC107985643, NFKBIZ, LINC01592, BARHL1, RNA5SP408, AC087289.5, AC092941.2, MSX1,
ENSG00000283554, ZNF471, ENSG00000235944, COL20A1, COL5A3, ZNF473-AS1, UBE2L5, FANCI, MIR378J, LOC124904332, ENSG00000272135, ENSG00000269580, SKA3, ENSG00000246898, DRC5, TRBV7-9, ACSL5, NCOA1, TRIM25, RPL23P11, CA5A, CYP4F3, SPMAP1, RPS6KA4, FAM216B,
AC005606.1, ENSG00000261233, RNU1-24P, LINC01829, MIR4323, ENSG00000163602, ENSG00000229511, PTPRT, PRDM11, ENSG00000213561, MTCO2P19, GLCE, ENSG00000271071, RNU1-77P, HVCN1, CFAP107, BTN2A2, IL5, ENSG00000259130, FER1L6-AS2, UGT2A1, NOPCHAP1, ENSG00000279221, RPL10AP9, METTL23,
WDR11, LINC01914, FAM133B, GIMAP4, HOXD3, STRAP, SNHG32, TGFB3, Y_RNA, ENSG00000279014, MIR6860, DPF3, TMEM184B, HLA-G, SKOR1-AS1, DAB1, RNU6-495P, ENSG00000237676, MDN1, PABIR2, ENSG00000250677, LINC02893, AL022067.1, SPAG4, GPIHBP1,
CIMAP2, ENSG00000230026, LOC124900406, MIR519C, SCAND3-AS1, SPICP5, JMJD8, NOP14, ENSG00000269761, EMC6, ENSG00000231264, VSIR, VPS13D, NOP10, CEROX1, LOC124900492, NLGN4Y, LOC124904974, SNORA5C, AF241728.1, CSNK1A1P1, FBXL15, ENSG00000243423, MPST, IL22RA2,
AC005954.2, KMT2D, RNA5SP111, LOC124901405, GPR75, ENSG00000260899, KLHL9, ENSG00000235108, GSTP1, RNU6-648P, AP002478.2, ENSG00000270837, LINC02432, ENSG00000256377, CLPTM1, SUPV3L1, AC127496.3, ENSG00000243518, MTCO2P33, ACTL7B, PTPN20, AC138058.1, AC022733.2, NR3C1P1, P2RX4,
SNORA3A, CDKN2C, AP003117.1, GPX3, PARP3, MIR1185-2, ENSG00000225008, RPS7P12, LGALS8, STX1B, NFE4, TIAM1-AS1, ENSG00000242814, LRRC78P, PBOV1, ARMH1, ENSG00000179460, CMBL, AC005899.6, PGM2, ENSG00000218363, ENSG00000235115, NTRAS, RPL27, ENSG00000236347,
ENSG00000231569, RNU6-804P, SYT8, ARF5, ENSG00000279601, RNU1-125P, AC025187.1, TSPEAR, RNU6-1331P, RPL32P1, AL359643.2, SANBR, AC024579.1, AC130404.1, GRIN3A, AC122134.1, CTTNBP2NL, HAS2-AS1, RBMS3-AS3, ENSG00000241723, PIWIL1, ENSG00000233848, LOC105371757, FAM240B, RNU7-124P,
MIR320C1, MIR4535, AC022144.1, EMC4, AP006333.1, POLR2H, AZI2, AC023790.2, DDHD1, RNU6-1009P, ENSG00000234402, ASB10, MTND4P28, AWAT2, ZNF337-AS1, ENSG00000266844, SYMPK, CUL3, RNA5SP440, URGCP, ZFP69, AL031985.3, MIR7852, ENSG00000248156, ENSG00000254034,
ARID5B, ENSG00000236200, PDZPH1P, TOPORS, ENSG00000274827, RPL21P112, SEPHS2, LOC107986494, ENSG00000243368, PI3, MARS1, OR6J1, GARIN2, AC009948.2, ENSG00000186301, ST6GALNAC4, GOSR2, LMNB1, PLLP, POLR1B, NPFF, AC140481.2, ENSG00000241621, GSPT2, PCDHGA12,
RBM24, ENSG00000225940, ENSG00000261348, LRRC30, ENSG00000251123, ENSG00000227543, RPL7AP14, AC244517.4, ENSG00000224963, AC104564.4, ENSG00000231648, AC092468.1, ZNF564, ASNSP3, IGLV2-18, AL354794.1, MIR4520-2, AC083801.2, GAPDHP47, ACCS, AL357052.1, RNA5SP347, ENSG00000258577, AC067747.1, BORA,
ENSG00000236816, TRAV21, HSPE1P19, TRAV32, AL589684.1, USP38, OR2A5, ENSG00000201395, MIR4457, XKR4-AS1, AP000879.1, ENSG00000245156, MFN1, PAXBP1-AS1, AP001442.1, AC008897.2, MIR5690, OTOAP1, AC078880.4, RNU6-97P, ENSG00000223884, RNU7-45P, ENSG00000268266, MIR6739, SSH1,
AC104823.1, C14orf119, FAM230I, AL691432.2, AL513190.1, MALRD1-AS1, KRT8P52, RPS2P46, ENSG00000258785, AP1S2, ANO6, GPR35, ENSG00000280035, NAGPA-AS1, ENSG00000267681, ENSG00000233644, AL445307.1, RN7SL538P, LINC02749, API5, TIPE2, MID1IP1, AC121761.2, AC110751.1, TNS2-AS1,
IGHD5-12, ENSG00000213650, SLITRK6, ATP5F1AP3, MTNR1A, ENSG00000260618, ENSG00000230571, CDK8, RPS20P15, RNU6-777P, ANKRD40, SREK1, AL691459.1, KRTAP21-3, ENSG00000267609, SLC5A3, FHOD3, SEMA4F, RNU6-1017P, ENSG00000278708, PTPRCAP, ZNF702P, VPS33B-DT, POLK, RPS3AP12,
AL008638.6, HS1BP3, AC245100.6, MXI1, ABHD11, SNORA64, AC067960.1, RPL21P25, LOC105370802, LINC02017, ENSG00000277427, Z97205.2, ENSG00000206090, ENSG00000273151, VASH1, RNU2-4P, SLC17A5, AC069148.1, RN7SKP241, MIR4440, RPL23AP7, RAB6D, PM20D2, ENSG00000224086, DAOA-AS1,
TMEM182, PIP4K2C, ENSG00000271335, ENSG00000278948, GABARAPL3, RPS29P32, AC025271.3, PRKCA, MRGPRE, RPL13P10, ENSG00000251437, PIWIL2, AC024587.2, REM2, ENSG00000234928, ZNF486, CATSPERB, ATP2A2, ENSG00000234690, SNORD115-37, ENSG00000239445, AC005520.3, AC008895.1, ATP1A3, TAF1D,
RBM25, AC002347.2, ENSG00000226540, WDR4, STEAP1B-AS1, ENSG00000237632, BNIP3P47, PLA2G15, MRPL1, CHPF, RPS7P11, AC073046.1, ASPDH, ENSG00000253380, PRSS41, C1QTNF9, LOC100507562, ENSG00000275161, FCER2, ENSG00000259900, VPS54, ENSG00000233040, SHISA5, ENSG00000215878, TXNDC15,
GARNL3, GUCA1B, PLEKHM2, ENSG00000278487, ENSG00000230320, AL121748.1, AC024560.1, ENSG00000240454, AC025165.5, GIMAP2, FFAR4, LOC124902769, ZNF93, ENSG00000278892, LOC283299, NABP2, ATP5MF, ENSG00000227363, CASC20, RNF152, H3P43, ENSG00000223401, RB1CC1, GXYLT2, ENSG00000259474,
RNF175, ENSG00000227742, RNU6-1236P, ENSG00000230914, LINC00488, ENSG00000236281, ENSG00000237236, TMEM240, AL158835.2, ENSG00000136315, DDX42, GOLGA2, RPL13AP27, AC073283.2, NGF, STRN3, TTC3-AS1, RNY4P30, ENSG00000279310, BOD1L2, HEATR5A-DT, CKAP5, ENSG00000243024, ENSG00000258493, TCN1,
NAT8, ENSG00000187695, ENSG00000227919, MIR5700, ISLR, IQCH-AS1, AC106886.3, RN7SL675P, PDP1, SERPINB2, SELENOT, ENSG00000257802, ENSG00000268083, ENSG00000243276, APOC1P1, AC026336.3, CCS, YIPF2, ENSG00000279154, CDH2-AS1, KCNE1, RNU4-63P, ENSG00000274709, FNBP4, MIR345,
ENSG00000254348, ATP5MC1, ENSG00000258728, GARRE1, ANKRD13A, SYT9, GALNT18-AS1, ENSG00000279551, AL135923.1, LOC124901507, ZNF124, CYB5R4, HNRNPC, LINC01262, H3P25, ENSG00000280311, ENSG00000267597, LINC01402, CA5AP1, ENSG00000225975, ZG16, DNAAF2, DBNL, ZNF582-DT, ENSG00000276670,
LYPD3, RNU6-172P, MYOZ3, NOB1, PDCD5, OSBPL5, GOLM2, CYCSP3, ENSG00000164393, PDZD11, EFCAB6-DT, LOC124902826, ZNF512, NRN1, ALPK2, AAMDC, LINC02757, SOX30, LINC01999, RTL8C, HIPK1-AS1, ARMCX3, IFNAR2, ACAA1, SNX17,
IMPA1, ENSG00000177822, AC025423.1, CFAP100, IFIT1, IGLV3-27, ENSG00000248903, HSD17B1-AS1, MRM2, ENSG00000230328, AC007749.1, AP000553.3, ENSG00000254706, MIR134, TILRLS, RNU7-81P, AL023803.3, ENSG00000224160, UBE3B, ENSG00000259354, NEUROG2, RNA5SP429, ENSG00000267019, ENSG00000262903, ENSG00000276460,
RNU6-912P, AC006076.1, CPEB1, ENSG00000232794, AC006299.1, CASP1P2, AC010768.4, LOC101928937, RPL7P43, GRIPAP1, ID3, LOC100420205, PRDM15, PCAT7, PHF8, MED4-AS1, AL158163.2, MACROD2-IT1, ANXA1, AC133919.1, TMEM277P, ZMYM2, LOC105377134, RNU6-908P, BAZ1A-AS1,
ENSG00000251685, ENSG00000244479, ENSG00000232696, RPS26P27, RNU6-730P, FLJ40288, MIR6794, MIR3691, AC009779.5, AC008738.3, ENSG00000283657, LINC00161, BCL7B, ENSG00000279952, ENSG00000267322, MIR6856, ENSG00000227038, HIRA, AL355306.2, LIPT1, MFFP3, KRTAP5-5, ENSG00000279410, PARP1, PIWIL3,
AL020994.3, ZNF14, CNGB1, SNORD116-25, CST3, ENSG00000232096, AC055720.2, IGF2BP1, RNU6-1128P, RNU6-351P, ENSG00000232508, WDFY4, SDHAP1, SEC24B, RN7SL813P, BEX3, AC073575.1, LINC02965, ENSG00000261295, LINC01728, TBX10, CYP2C9, AC006013.1, LOC124900221, P4HA3,
NBN, ENSG00000179362, ASS1P10, GSDME, LINC01410, URB2, ENSG00000226564, CALY, ENSG00000229792, MIR328, TTLL12, TRIM17, RNU7-155P, AL138767.1, AC110792.2, LOC124900307, ENSG00000251182, RPS18P1, LINC01837, MARCHF4, AC010969.1, PEA15, SMIM35, AC040170.1, IGFALS,
GALR2, ANO7, ENSG00000275540, TNIP1, ENSG00000197445, PINX1, PRSS27, MTND4LP3, KRT18P29, AC092839.2, TRAP1, SPRING1, SOX11, LINC00474, ENSG00000213376, AC021016.2, OCM, RNU6-127P, RN7SL524P, RNA5SP342, AC025947.1, BTBD1, THAP2, ENSG00000269107, CNOT9,
NBPF17P, AL139384.2, ABITRAM, UBE2R2, LOC124901186, SNORD19C, SNX11, TRAPPC11, PLA2G4C, RASA2, AP1G2, AL121944.1, ENSG00000239719, H3C10, AC100803.3, RNA5SP304, LOC102723971, DHX40, ENSG00000236153, MIR5680, FRS3, G3BP2, AC068058.1, ENSG00000273352, RPS2P7,
RNU6-979P, IVNS1ABP, PRRG4, AC040977.1, TMEM123, ENSG00000279315, TMEM220, FAXDC2, ENSG00000251164, ENSG00000244422, ENSG00000224896, SLC1A2, PHF2, ADGRL1, GTF2IP12, GPR146, ENSG00000251504, MIR8066, AC015912.1, ENSG00000253784, ENSG00000280331, AC133794.1, GTF2IRD1, LOC105370532, ENSG00000235635,
PSIP1, RNU6-673P, AL353803.2, MTRNR2L2, XAF1, SFT2D1, ENSG00000244247, C21orf58, SMIM7, CRAMP1, RNU6-987P, ATXN2-AS, ENSG00000224418, KATNBL1P5, RNU5E-6P, ATP6V0B, CBLN3, AC011611.2, ENSG00000232054, RAB38, LOC101928389, AL137224.1, ACKR4, ENSG00000233203, KRT72,
ABCA9, LOC124902439, RN7SKP59, PDE3A, XXYLT1-AS1, ENSG00000251011, AL139120.1, CCT5P2, ENSG00000223890, ENSG00000283176, LINC03070, MAP3K11, PCDHGA5, ENSG00000213871, NBPF11, SBF1P2, IFNA14, ENSG00000228265, UNC5B-AS1, SDC4, ENSG00000232701, ENSG00000275348, PGR, LNPEP, MIR3165,
AC010761.6, WARS1P1, H3C1, ENSG00000198106, KIAA1217, RNA5SP465, ENSG00000241607, RN7SL736P, NDUFB5, AC104819.3, MAGEB1, ENSG00000182109, LOC124901355, ENSG00000279030, ENSG00000253920, ENSG00000220739, CIMIP6, HSDL2, LCE1B, LINC02269, ENSG00000254387, NLGN2, ARHGAP36, ENSG00000224078, LOC105377862,
RNU6-869P, LOC100420981, AC026495.1, ENSG00000264174, AFAP1-AS1, SNORD73B, OAF, AL158801.3, PLVAP, TMEM190, SHLD2, SYNJ2BP-COX16, LOC124902453, ENSG00000281808, SDAD1, ENSG00000249520, AL023584.2, AC018752.1, ENSG00000231584, SLCO5A1, ENSG00000252690, RPL7AP19, DHX30, RAB23, ENSG00000236953,
EPOR, AC008622.2, TMPRSS7, KRT7, AC006369.2, KIAA1755, GCC2, LGALS2, RNU6-311P, OFD1P17, ENSG00000271890, CCDC169, NME1-NME2, PRRG1, RNA5SP275, CYP2E1, NOL7, AC087518.1, HORMAD1, AC079834.2, OR1J4, AL139081.1, TADA1, TP53AIP1, POLR2J2-UPK3BL1,
GRAMD2B, LINC02777, STAT5B, ENSG00000258993, AC002550.1, AC009166.1, AL354861.2, ENSG00000233877, LOC645967, TRAM1, NAP1L6P, ENSG00000271474, H3P20, LOC105369515, YAP1P3, DTX3, ZNF667, PREP-AS1, AC016717.2, CEP63, AC092168.1, MAB21L2, NOX3, WDR87, RAP2C-AS1,
PIK3R5, ENSG00000277227, RTL5, ENSG00000228626, AC020911.1, SS18L1, AC025287.3, ENSG00000227203, GINS1, LOC105370061, MYG1-AS1, AL354872.2, DAB2, RPL23AP85, ENSG00000283483, SPMIP10, ENSG00000280187, LINC00163, AC011753.2, CSE1L-DT, BHLHE41, ENSG00000259676, CAP2, ECI1-AS1, ENSG00000283369,
CROCCP1, RAB11A, ENSG00000283511, ENSG00000263873, KCNMA1-AS1, SLC7A9, DOHH, RPSAP55, AC135178.6, PYHIN1, AC020978.1, SLC8A1, ENSG00000279426, ENSG00000280154, MAP4K1, MIR4736, SRSF5, MIRLET7IHG, LINC01833, ENSG00000280153, ENSG00000227953, AL161734.1, AC106037.2, CASTOR3P, USH1G,
ENSG00000236240, LRP1B, SNORD116-11, RFX2, ACTG1P15, BIK, RNA5SP241, ENSG00000229087, LRP11, RNU12, ENSG00000227755, ENSG00000277192, DENND10, LYVE1, LINC01014, LINC00636, AL136301.1, ID4, ENSG00000224400, AC068987.2, ENSG00000269921, CDC5L, OTUD1, ENSG00000256371, LINC02897,
PRSS30P, ACTL6B, LOC100129947, ENSG00000233832, ENSG00000215369, ENSG00000281269, RPL23AP40, NODAL, ENSG00000248409, LINC00491, ENSG00000229608, ELOC, PEX10, ACTR3C, CBR3, ENSG00000227009, TSSK3, ENSG00000253917, ENSG00000255300, ZER1, AC092542.1, CYP4B1, NPHS1, PPM1G, GPR101,
ENSG00000267487, RPL7L1P16, RNU6-1156P, ENSG00000236386, LARGE1-AS1, LINC03018, AC012307.1, ZSCAN1, AC020908.2, SRARP, AC008852.1, SNORA50A, IGHD3-3, ENSG00000279218, CACNA2D1, ENSG00000274154, NIPA1, ENSG00000249240, TRAJ60, MIR3944, ENO1-AS1, LRFN5, AMMECR1, ENSG00000233613, HCAR2,
LINC01779, SSX8P, SPATA46, RN7SL366P, SNORD11B, RPL21P91, ENSG00000225673, ENSG00000279487, AL034546.1, RNU1-100P, ENSG00000271302, TMT1B, IGKJ5, LOC100533670, ENSG00000164616, U2AF1L4, ENSG00000279644, LINC03064, ENSG00000258740, AC084871.1, ENSG00000226949, CNOT2, CYP4F11, UNC13D, P2RX5,
AC010525.1, KRTAP4-4, ENSG00000280161, ENSG00000258357, NDUFV3, ENSG00000266535, PDPR, CLCN7, NUP155, OR2T1, C16orf46, ENSG00000280352, ZBTB10, ENSG00000231907, ALOX12B, LINC01347, ARIH2OS, LOC101929268, ALDH1L1-AS2, DOLK, ENSG00000262636, AXIN1, CXorf65, TIAM2, ENSG00000258863
